Galloway-Mowat syndrome 2
Homo sapiens, Alliance of Genome Resources disease annotations

A Galloway-Mowat syndrome that has material basis in hemizygous mutation in the LAGE3 gene on chromosome Xq28.

Identifier: DOID:0080244
Synonyms: Galloway-Mowat syndrome 2, X-linked; GAMOS2; LAGE3-RELATED CONDITION
Parent terms: is a X-linked recessive disease; is a Galloway-Mowat syndrome
Evidence codes: IAGP association of genotype and phenotype

Associated genes (1):
- LAGE3 (L antigen family member 3): implicated, IAGP
